mmu-miR-378a-5p
Mus musculus, DIANA-TarBase v9

Targets supported by HITS-CLIP (643):
2510009E07Rik, Abcb11, Abcb7, Abcd3, Abr, Acacb, Aco1, Acsl3, Actn1, Actn3, Actn4, Adam19, Add1, Adnp, Aff1, Agmat, Ago3, Ahnak, Ahsa2, AI987944, Akap13, Akap9, Alg10, Alkbh5, Amfr,
Ammecr1l, Ankrd11, Ankrd17, Ankrd28, Ankrd50, Anks1, Anxa4, Ap1s1, Ap3d1, Ap3m1, Apbb2, Apc, Appbp2, Arf3, Arfgef1, Arhgap29, Arhgap42, Arhgef12, Arhgef2, Arhgef7, Arid1b, Arl6, Armc1, Ascc3, Atad1,
Atad2b, Ate1, Atf7ip, Atl2, Atxn1l, Atxn2, Auh, Baz1a, Baz2b, Bcl2l13, Bcl7a, Bclaf1, Bend5, Bltp3b, Bnip2, Brd3, Brd7, Bsg, Btrc, C9orf72, Ca14, Cacna2d1, Cald1, Canx, Ccar1,
Ccnd1, Ccnt2, Ccpg1, Cct8, Cd44, Cd82, Cdc5l, Cdc73, Cdh2, Cdk6, Cdo1, Cds2, Celf1, Cemip2, Cenpf, Cep120, Cep152, Cep350, Cers5, Chd4, Chd7, Chdh, Ckap4, Clasp1, Clcn2,
Clcn5, Clint1, Cln5, Clock, Cltc, Clu, Cmip, Cmtr1, Cnnm4, Cnot1, Cnot10, Coa5, Col6a3, Cops5, Cpd, Cpeb4, Cpsf2, Cpt1a, Creb1, Crebrf, Creg1, Crlf1, Csnk1g3, Ctdspl2, Ctnna1,
Ctnnd1, Cttnbp2nl, Cul4a, Cux1, Cxcl12, Czib, Dab2ip, Dcaf12, Dcaf17, Dcaf8, Ddb1, Ddr2, Ddx1, Ddx17, Ddx5, Ddx6, Dennd5a, Dennd6a, Dgkd, Dguok, Dhdh, Dhx9, Dlg4, Dlx3, Dnajc10,
Dnajc21, Dnmt1, Dnpep, Dnttip2, Dpm1, Dpp8, Dpy19l1, Dpy19l4, Drosha, Dse, Dst, Dvl3, Dync1h1, E130308A19Rik, E2f6, E2f8, Ech1, Edc3, Edem1, Eea1, Efr3a, Ehbp1l1, Eif1a, Eif4g2, Eif5b,
Elk3, Elmo1, Elovl1, Elovl5, Eml3, Eml4, Enah, Entr1, Ep300, Eps15, Ern1, Ezh1, Fam133b, Fam135a, Fam234b, Fam8a1, Fam91a1, Fasn, Fat1, Fbln5, Fbxo28, Fchsd2, Fgd6, Flnb, Flnc,
Fmnl3, Fn1, Fnip1, Fos, Foxn3, Frmd4a, Frs2, Fry, Fscn1, Fstl1, Fto, Ftsj3, Fxr1, Fxr2, Gabpa, Gabpb2, Gatad2a, Gc, Gcsh, Gem, Ghr, Gigyf2, Gls2, Gm20716, Gnaq,
Golga4, Golm2, Gpam, Gprc5c, Grk2, Grsf1, Gtf2ird1, Hbs1l, Hdgfl2, Heatr5a, Hectd1, Helz, Herc1, Herc4, Herpud2, Hivep2, Hmgcr, Hnrnpab, Hnrnpul1, Hook1, Hoxa3, Hsdl2, Hspa4l, Hspg2, Huwe1,
Ibtk, Ifi207, Igf1r, Ikzf1, Ilrun, Ino80d, Inpp4b, Ints8, Ip6k2, Ipo7, Ipo8, Ipo9, Ipp, Iqgap3, Irf1, Itih4, Ivns1abp, Jarid2, Jdp2, Jmjd1c, Kcnj2, Kcnn4, Kdm3a, Kdm7a, Keg1,
Khdrbs1, Khk, Kif5b, Klhdc3, Klhl24, Kmt2a, Kmt2c, Kpna3, Ktn1, Lamb1, Larp1, Larp4b, Lats1, Lbh, Lcor, Leprot, Lgals9, Lman1, Lpp, Lrch1, Lrch4, Lrig3, Lrp1, Lrrc58, Ltbp2,
Luc7l3, Lurap1l, Lyst, Macf1, Map2k1, Map3k11, Map3k2, Map3k3, Map3k9, Map4, Map4k4, Mapk8, Marf1, Marveld1, Mbd1, Mbip, Mcl1, Mcm6, Mecp2, Med1, Mex3b, Mex3c, Mfn2, Mfsd8, Mgll,
Micu2, Mlec, Mmd, Morc2a, Morc3, Mprip, Mrpl18, Mrpl52, Mrps15, Msrb3, Mtus1, Myadm, Mycbp2, Myh1, Myh8, Myo18a, Myo9b, Myocd, Myof, Myog, Myom2, Naa15, Naa25, Nadk, Napg,
Ncaph2, Nceh1, Ncoa1, Ncor1, Ncor2, Ndel1, Ndufb2, Nemf, Nfat5, Nfatc3, Nfe2l1, Nfic, Niban2, Nin, Nlrp12, Noct, Nop2, Nr0b2, Nr1d1, Nr2f2, Nrap, Nrp2, Nsd3, Nucleolin, Nudcd3,
Nudt9, Nup155, Nup58, Oat, Oaz1, Obscn, Odf2, Osbpl7, Osbpl9, Ostm1, Pafah2, Pakap, Pbrm1, Pcdh12, Pdap1, Pdcd6ip, Pde4dip, Pdgfd, Pdia5, Pdzd8, Peg10, Pgm1, Phf10, Phldb2, Pi4ka,
Pithd1, Pitrm1, Pitx2, Pkm, Plec, Plin4, Plk2, Plod1, Plod2, Plxna2, Plxnb2, Plxnd1, Pm20d2, Pnisr, Pnrc1, Ppfibp1, Ppp1r12a, Ppp1r12b, Ppp1r3a, Ppp2r5e, Ppp4r2, Pprc1, Prkaa1, Prpf39, Prpf8,
Prps1, Prrc2a, Prrc2b, Prrc2c, Prrx1, Psma6, Psmb4, Psmd1, Ptbp3, Ptch1, Ptpa, Ptpn12, Ptprk, Pttg1ip, Pxmp2, Qki, Qser1, Rab22a, Rab4b, Rab5a, Rab6a, Rad54l2, Rala, Ralgps2, Rap1b,
Rap2a, Rapgef1, Rb1cc1, Rbbp6, Rbm15b, Rbms1, Rc3h1, Rcan1, Rere, Rexo1, Rfx7, Ric1, Rin2, Ripk2, Rmnd5a, Rnf13, Rnf217, Rnf26, Rnf38, Rpp25l, Rprd2, Rsbn1l, Ryr1, S100pbp, Samd8,
Sars1, Sbf1, Sdc3, Sec14l2, Sec22b, Selenof, Selenon, Serinc5, Serpina1b, Serpine1, Sesn2, Set, Sgpl1, Sh3bgrl3, Sh3glb1, Shank3, Shisa5, Sik3, Sin3a, Sin3b, Sipa1l3, Sirt1, Slc12a7, Slc16a1, Slc1a4,
Slc23a2, Slc25a15, Slc25a45, Slc29a1, Slc30a5, Slc35a2, Slc44a1, Slc6a13, Slc6a6, Smc1a, Smg1, Smg8, Soat1, Sorbs2, Sos2, Sox11, Sp1, Sp3, Spart, Spc25, Specc1l, Spryd7, Sptbn1, Sptssa, Sqstm1,
Srcap, Srebf2, Srp19, Srpx2, Srrd, Srrm1, Srrm2, Ss18, Ssr1, Ssr2, St8sia2, Strn3, Strn4, Stt3a, Sucla2, Suco, Supt6, Svil, Synj1, Syvn1, Taf2, Tamalin, Tardbp, Tasor2, Tat,
Tbc1d1, Tbc1d17, Tbcd, Tcf25, Tcf4, Tet3, Tex264, Tgfbr1, Thbs1, Thrap3, Tigar, Tjp2, Tle5, Tln1, Tmem165, Tmem168, Tmem192, Tmem209, Tmem219, Tmem245, Tmem248, Tmem8b, Tnfaip1, Tnfaip2, Tnfaip3,
Tnfrsf1b, Tnnt1, Tnnt3, Tnrc18, Tnrc6b, Tns3, Tob1, Togaram1, Top1, Topors, Tox4, Tpp2, Tpr, Trib1, Trim72, Trip6, Trp53inp2, Ttc3, Ttr, U2surp, Uaca, Ubap1, Ubap2l, Ube2d2a, Ube2e3,
Ube4b, Ubn2, Ubr3, Ubr4, Upf1, Upp2, Usp13, Usp15, Usp22, Usp34, Usp38, Vegfa, Vtn, Wasf2, Washc4, Wbp11, Wdr26, Wdr82, Wdr91, Wnk1, Wsb1, Zbed3, Zbtb10, Zbtb16, Zbtb18,
Zbtb20, Zbtb38, Zbtb4, Zbtb7a, Zc3h13, Zc3h14, Zdhhc21, Zeb1, Zfhx3, Zfhx4, Zfp106, Zfp236, Zfp281, Zfp652, Zfp821, Zfpl1, Zhx1, Zkscan1

Targets supported by HITS-CLIP, qCLASH (2):
- Cct5 (chaperonin containing TCP1 subunit 5)
- Pfn1 (profilin 1)

Targets supported by qCLASH (12):
- Ago2 (argonaute RISC catalytic subunit 2)
- Carnmt1 (carnosine N-methyltransferase 1)
- Derl1 (Der1-like domain family, member 1)
- Eef2 (eukaryotic translation elongation factor 2)
- Fem1c (fem 1 homolog c)
- Hnrnpa2b1 (heterogeneous nuclear ribonucleoprotein A2/B1)
- Jchain (immunoglobulin joining chain)
- Lamtor3 (late endosomal/lysosomal adaptor, MAPK and MTOR activator 3)
- Rfc3 (replication factor C (activator 1) 3)
- Smap2 (small ArfGAP 2)
- Stxbp2 (syntaxin binding protein 2)
- Tmem38b (transmembrane protein 38B)
